Bovine respiratory syncytial virus (strain Copenhagen): curated Gene Ontology annotations
Source: UniProt-GOA
Evidence codes: ISS sequence or structural similarity

extracellular region (cellular component, GO:0005576)
- G (Major surface glycoprotein G): located in, ISS

host cell Golgi membrane (cellular component, GO:0044178)
- F (Fusion glycoprotein F0): located in, ISS

host cell plasma membrane (cellular component, GO:0020002)
- G: located in, ISS
- F: located in, ISS

virion membrane (cellular component, GO:0055036)
- G: located in, ISS
- F: located in, ISS
